Endomorphin 1
Homo sapiens, DSigDB

Evidence: ChEMBL activity

Targets (1):
- OPRM1 (opioid receptor mu 1)
